Organism: Gallus gallus
Source: Gene Ontology annotations
Aspect: biological process
Evidence codes: IBA biological aspect of ancestor; IEA electronic annotation; ISS sequence or structural similarity

Genes annotated directly (3):
- DDC (dopa decarboxylase): involved in, IBA
- TPH1 (tryptophan hydroxylase 1): involved in, IEA; IBA; ISS
- TPH2 (tryptophan hydroxylase 2): involved in, IEA

GO term: serotonin biosynthetic process
The chemical reactions and pathways resulting in the formation of serotonin (5-hydroxytryptamine), a monoamine neurotransmitter occurring in the peripheral and central nervous systems, also having hormonal properties.
Identifier: GO:0042427
Synonyms: serotonin anabolism; serotonin biosynthesis; serotonin formation; serotonin synthesis
Parent terms: is a serotonin metabolic process; is a indole-containing compound biosynthetic process; is a phenol-containing compound biosynthetic process; is a primary amino compound biosynthetic process
